Organism: Homo sapiens
Source: MSigDB 2026.2.Hs, WikiPathways

Members (120):
ABCA1, ABCG1, ABCG4, AHI1, AKT1, AKT1S1, AKT2, AKT3, APOE, BAD, BAX, BCL2, BCL2L1, BCL2L11, BDNF, BID, BNIP3, C1QA, CASP3, CASP7, CASP8, CKB, CREB1, CYP46A1, CYP51A1,
DEPTOR, DHCR7, EGF, EGFR, EIF4E, EIF4EBP1, ELK1, GABRA1, GABRA2, GABRA3, GABRA4, GABRA5, GABRA6, GABRB1, GABRB2, GABRB3, GABRD, GABRE, GABRG1, GABRG2, GABRG3, GABRP, GABRQ, GRM1, HAP1,
HDAC1, HDAC2, HMGCR, HMGCS1, HMGCS2, HRAS, HTT, IKBKB, IL1B, IL6, ITPR1, KIF5A, MAP2K1, MAP2K2, MAP2K4, MAP2K7, MAP3K10, MAPK1, MAPK10, MAPK3, MAPK8, MAPK9, MBP, MLST8, MTOR,
NEUROD1, NFKB1, NR1H2, NTRK2, OPA1, PI3, PIK3C2A, PIK3C2B, PIK3C2G, PIK3CA, PIK3CB, PIK3CD, PIK3CG, PIK3R1, PIK3R2, PIK3R3, PIK3R4, PIK3R5, PIK3R6, PPARGC1A, PRKAA1, PRKAA2, PRKAB1, PRKAB2, PRKAG1,
PRKAG2, PRKAG3, PRR5L, PTEN, RAB3A, RAB3GAP1, RAF1, REST, RHEB, RICTOR, RPS6KA5, RPS6KB1, RPTOR, SIN3A, SLC12A2, SLC12A5, SP1, SREBF2, TSC1, TSC2

Gene list: WP_EFFECT_OF_OMEGA_3_PUFA_ON_HUNTINGTONS_DISEASE_PATHWAYS
Effect of omega 3 PUFA on Huntington 39 s disease pathways
Exact source: WP5470
